Disease: Partington syndrome
Species: Danio rerio
Database: Alliance of Genome Resources disease annotations
Description: A syndrome characterized by intellectual disability, focal dystonia of the hands and dysarthria.
Identifier: DOID:14744
Synonyms: mental retardation-dystonic movements-ataxia-seizures syndrome; MRX36; MRXS1; Partington X-linked mental retardation syndrome; PRTS; Russell-Silver-Like Syndrome with Skin Pigmentation
Parent terms: is a syndromic X-linked intellectual disability; is a X-linked recessive disease; is a pigmentation disease; is a visual epilepsy; is a Ataxia
Evidence codes: IEA electronic annotation

Associated genes (2):
- arxa (aristaless related homeobox a): implicated via orthology, IEA based on ARX (Hsa)
- arxb (aristaless related homeobox b): implicated via orthology, IEA based on ARX (Hsa)
